microRNA set: Breast
Species: Homo sapiens
Database: miEAA, miRWalk Organs mature

microRNAs (89):
- hsa-miR-216a-5p
- hsa-miR-198
- hsa-miR-210-3p
- hsa-miR-196a-5p
- hsa-miR-27b-3p
- hsa-miR-96-5p
- hsa-miR-145-5p
- hsa-miR-608
- hsa-miR-188-5p
- hsa-miR-196b-5p
- hsa-miR-326
- hsa-miR-632
- hsa-miR-520b-3p
- hsa-miR-19b-3p
- hsa-let-7a-5p
- hsa-miR-200c-3p
- hsa-miR-203a-3p
- hsa-miR-18a-5p
- hsa-miR-150-5p
- hsa-miR-328-3p
- hsa-miR-103a-3p
- hsa-miR-339-5p
- hsa-miR-31-3p
- hsa-miR-30c-5p
- hsa-miR-92a-3p
- hsa-miR-375-3p
- hsa-miR-330-3p
- hsa-miR-9-3p
- hsa-miR-328-5p
- hsa-miR-345-5p
- hsa-miR-26a-5p
- hsa-miR-483-3p
- hsa-miR-181b-5p
- hsa-miR-34a-5p
- hsa-miR-494-3p
- hsa-miR-29b-3p
- hsa-miR-520c-3p
- hsa-miR-20a-5p
- hsa-miR-141-3p
- hsa-miR-106a-5p
- hsa-miR-182-5p
- hsa-miR-520e-3p
- hsa-miR-21-5p
- hsa-miR-661
- hsa-miR-373-3p
- hsa-miR-125b-5p
- hsa-miR-200a-3p
- hsa-miR-200b-3p
- hsa-miR-335-5p
- hsa-miR-217-5p
- hsa-miR-10b-5p
- hsa-miR-20b-5p
- hsa-miR-146b-5p
- hsa-miR-221-3p
- hsa-miR-16-5p
- hsa-miR-31-5p
- hsa-miR-29a-3p
- hsa-miR-451a
- hsa-miR-199a-3p
- hsa-miR-206
- hsa-miR-185-5p
- hsa-miR-448
- hsa-miR-146a-5p
- hsa-miR-98-5p
- hsa-let-7f-5p
- hsa-miR-224-5p
- hsa-miR-193b-3p
- hsa-miR-205-5p
- hsa-miR-199b-5p
- hsa-miR-27a-3p
- hsa-miR-222-3p
- hsa-miR-7-5p
- hsa-miR-128-3p
- hsa-miR-125a-5p
- hsa-miR-17-5p
- hsa-miR-342-3p
- hsa-miR-559
- hsa-miR-1226-3p
- hsa-miR-153-3p
- hsa-miR-155-5p
- hsa-miR-30e-5p
- hsa-miR-1258
- hsa-miR-22-3p
- hsa-miR-9-5p
- hsa-miR-204-5p
- hsa-miR-510-5p
- hsa-miR-154-5p
- hsa-miR-299-5p
- hsa-miR-107
